# epithelial cell proliferation involved in salivary gland morphogenesis

Organism: Macaca mulatta
Source: Gene Ontology annotations
Aspect: biological process
Evidence codes: ISS sequence or structural similarity

The multiplication or reproduction of epithelial cells of the submandibular salivary gland, resulting in the expansion of a cell population and the shaping of the gland.

Genes annotated directly (1):
- NKX3-1 (NK3 homeobox 1): involved in, ISS

Identifier: GO:0060664
Parent terms: is a epithelial cell proliferation; part of salivary gland morphogenesis
